Organism: Dictyostelium discoideum
Source: Gene Ontology annotations
Aspect: molecular function
Evidence codes: IBA biological aspect of ancestor; ISS sequence or structural similarity

Genes annotated directly (1):
- mcfZ (mitochondrial substrate carrier family protein): enables, ISS; IBA

GO term: succinate:fumarate antiporter activity
Enables the transfer of a solute or solutes from one side of a membrane to the other according to the reaction: succinate(out) + fumarate(in) = succinate(in) + fumarate(out).
Identifier: GO:0005469
Parent terms: is a fumarate transmembrane transporter activity; is a succinate transmembrane transporter activity; is a antiporter activity
